# sibutramine

Organism: Homo sapiens
Source: Harmonizome dataset GeneRIF Biological Term Annotations
Set type: biological term
Association: gene-biological term associations from literature-supported statements describing functions of genes
Measurement: association by literature curation

Genes (7):
- ADIPOQ (adiponectin, C1Q and collagen domain containing)
- CYP2B6 (cytochrome P450 family 2 subfamily B member 6)
- GNB3 (G protein subunit beta 3)
- KCNH2 (potassium voltage-gated channel subfamily H member 2)
- PNMT (phenylethanolamine N-methyltransferase)
- SLC6A1 (solute carrier family 6 member 1)
- UCP2 (uncoupling protein 2)
